Organism: Homo sapiens
Source: GenCC gene-disease validity submissions

Genes (1):
- CRYBB3 (crystallin beta B3): moderate (semidominant, Ambry Genetics); moderate (autosomal recessive, Ambry Genetics); strong (autosomal recessive, Labcorp Genetics (formerly Invitae)) PMID:15914629 PMID:23508780; strong (autosomal dominant, Labcorp Genetics (formerly Invitae)) PMID:15914629 PMID:19182255; 2 more

Disease: cataract 22 multiple types
Identifier: MONDO:0012336
